NONHSAG040484
Homo sapiens, miEAA, NPInter mature

microRNAs (2):
- hsa-miR-216a-3p
- hsa-miR-379-3p
